Organism: Homo sapiens
Source: Probes & Drugs

Targets (6):
- DRD1 (dopamine receptor D1): biochemical pActivity 5.55
- DRD2 (dopamine receptor D2): cellular pActivity 6.25
- DRD3 (dopamine receptor D3): biochemical pActivity 6.84; cellular pActivity 6.84
- DRD4 (dopamine receptor D4): antagonist; biochemical pActivity 9.48; cellular pActivity 9.48
- HTR2A (5-hydroxytryptamine receptor 2A): biochemical pActivity 6.56
- SIGMAR1 (sigma receptor chaperone 1): biochemical pActivity 7.09

Compound: RBI257
